GO term: urea transmembrane transport
Species: Candida parapsilosis CDC317
Database: Gene Ontology annotations
Description: The process in which urea, the water-soluble compound H2N-CO-NH2, is transported from one side of a membrane to the other by means of some agent such as a transporter or pore.
Identifier: GO:0071918
Synonyms: urea membrane transport
Parent terms: is a urea transport; is a transmembrane transport
Aspect: biological process
Evidence codes: IEA electronic annotation

Genes annotated directly: acts upstream of or within, IEA (5):
DUR4, DUR3, CPAR2_700990, CPAR2_403220, CPAR2_801110
